# congenital myopathy 2C

Organism: Rattus norvegicus
Source: Alliance of Genome Resources disease annotations
Evidence codes: IEA electronic annotation

A congenital myopathy that is characterized by severe congenital weakness usually resulting in death from respiratory failure in the first year or so of life and that has material basis in heterozygous mutation in the ACTA1 gene on chromosome 1q42. Heterozygous mutation in the ACTA1 gene can also cause autosomal dominant typical congenital myopathy-2A (CMYP2A). Biallelic mutation in the ACTA1 gene causes autosomal recessive severe infantile congenital myopathy-2B (CMYP2B).

Associated genes (1):
- Acta1 (actin, alpha 1, skeletal muscle): implicated via orthology, IEA based on ACTA1 (Hsa)

Identifier: DOID:0081340
Synonyms: autosomal dominant severe infantile congenital myopathy 2C; CMYO2C; CMYP2C
Parent terms: is a autosomal dominant disease; is a congenital myopathy
